CDC73
Homo sapiens, miEAA, TransmiR Transcription factors precursor

microRNAs (11):
- hsa-mir-10396a
- hsa-mir-1539
- hsa-mir-30c-1
- hsa-mir-30e
- hsa-mir-3137
- hsa-mir-3648-2
- hsa-mir-4512
- hsa-mir-6079
- hsa-mir-637
- hsa-mir-760
- hsa-mir-937
